Gene list: MP:0003604 single kidney
Species: Mus musculus
Database: Enrichr library MGI Mammalian Phenotype 2017
Set type: genes associated with a phenotype

Genes (33):
Acvr2b Amer1 Arhgap35 Bmp4 Ctnnbip1 Dact1 Dlg1 Fmn1 Fras1 Frem1 Gdf11 Gdnf Gli3 Grem1 Grip1 Hoxc10 Ilk Itga8 Kif26b Lamc1 Lin7c Lrp4 Npnt Pax2 Pbx1
Pds5a Rere Ret Rspo2 Sall1 Sall4 Tbx6 Tyr
